Organism: Mus musculus
Source: miEAA, NPInter mature

microRNAs (2):
mmu-miR-466f-3p, mmu-miR-667-3p

microRNA set: Lrrc47
